Pathway: Inositol Metabolism
Species: Homo sapiens
Database: PathWhiz, Enrichment Map gene sets
Identifier: PW064607

Genes (10):
PIK3CD, PREX1, INPP5F, INPPL1, PLCE1, PIK3R4, PTPMT1, VAC14, PIK3C3, ZFYVE16
